# helicase activity (GO:0004386)

Organism: Caenorhabditis elegans
Source: WormEnrichr library GO Molecular Function GeneRIF Predicted zscore
Set type: genes predicted for the term from their co-expression with genes already linked to it

Genes (200):
sumv-1, ddb-1, duo-1, rcq-5, ythc-2, smc-4, hcf-1, cua-1, dhc-1, hsr-9, npp-14, ints-2, klp-19, icp-1, rcor-1, T23H2.3, wago-1, ppm-1.D, R10H10.7, nfi-1, pold-1, fcd-2, par-4, C18H2.2, mut-7,
npp-3, C09D4.4, K06B9.4, Y105E8A.21, T26A5.2, scc-1, eel-1, smc-5, apc-17, clk-2, bath-7, btf-1, set-5, heri-1, aspm-1, C30G12.6, smc-3, K11H3.4, gcn-2, F26G1.1, rgr-1, gldr-2, tim-1, eri-1, polq-1,
toe-1, uba-2, ubr-5, F55A3.7, F45F2.10, K05C4.4, hcp-4, atm-1, morc-1, hcp-2, rpb-2, cku-70, lex-1, dna-2, tra-2, rad-50, glh-3, tpp-2, nefr-1, C27F2.7, Y57A10A.7, Y110A7A.9, ani-1, smg-3, npp-10,
Y35H6.3, duo-3, prp-8, bmk-1, lin-13, dcaf-1, bath-34, Y53C10A.1, npp-15, smgl-2, sin-3, ego-1, cec-6, parg-1, tbcd-1, F54D10.4, K11H3.8, rga-3, smgl-1, zyg-9, spd-5, msh-6, Y119C1A.1, lrg-1, elpc-1,
imb-3, ubr-4, pid-5, npp-6, citk-2, herd-1, hira-1, T16G12.6, msh-2, K12D12.5, mtr-4, sftb-1, M116.5, msh-5, gon-4, ints-1, ztf-20, spt-16, bath-19, znfx-1, hrde-1, pash-1, sas-1, F54B3.1, ints-7,
vps-8, mre-11, smc-6, R119.1, Y57A10A.1, T07C4.3, drh-3, snpc-4, bath-12, brf-1, htp-3, met-2, Y48G1C.8, D1044.6, T24B8.7, hrpk-2, F54E12.2, ecps-1, crml-1, rpc-1, pik-1, F25G6.9, C28A5.1, mip-2, B0511.12,
athp-1, glp-1, apc-1, Y53F4B.9, gsox-1, coh-3, drp-1, wrn-1, Y57A10A.4, bath-14, scc-2, ZK688.5, mel-28, bath-11, nmy-2, let-716, coh-4, sinh-1, let-363, npp-21, athp-2, dgk-4, set-24, ubr-1, rod-1,
mus-101, ddx-19, tftc-3, H05L14.2, rtel-1, bltp-2, attf-3, him-1, cpsf-1, C50F2.2, rmh-1, atl-1, isw-1, sep-1, him-17, pole-1, hcp-1, psme-4, egl-45, rrf-3, zim-3, dock-11, R11D1.1, trr-1, npp-12
